TGIF1 (TGFB induced factor homeobox 1)
Homo sapiens, ChEA3 tissue library, cervix

Content: genes co-expressed with the factor in samples of this tissue

Co-expressed genes (300):
NUP210L, RP3-522J7.5, TRIM11, CYCSP2, BTBD18, ST7L, ZC3H12A, CH17-38B12.4, RP11-744K17.8, SSR4P1, SEBOX, FTLP8, ABHD14A-ACY1, PABPC1P1, CTC-571O20.1, RP11-365D23.2, RP11-465K4.4, RP11-745A24.1, MED9, CSRNP1, ZNF263, RP11-5P18.1, GARIN5B, ZNF408, RP11-63K6.1,
ARFRP1, ZSCAN25, RP11-201O14.2, WDR38, TUBB1, LINC03040, MYL6BP1, RP11-479I16.2, RPL29P14, METTL23, RP13-488H8.1, NIFKP9, AC004980.7, GGCX, BEST1, CHRNG, ZNF79, RP11-333E13.2, AC012314.19, LEKR1, SLA2, MTND1P9, RP13-122B23.9, SLC10A1, FAM86B3P,
DUSP1, CRIPTOP2, DPRXP1, CIMAP1A, ZNF8-ERVK3-1, B3GALT4, RP11-408I18.9, HNRNPA3P9, CLDN19, CTC-308K20.4, ALG1L13P, ZKSCAN5, LSMEM2, H4C15, NUAK2, CAND2, AC019206.1, RPL31P52, PDE12, RP11-117N2.2, AC083855.5, AC138744.2, GABPB1, ABHD17AP3, RPL7AP65,
ZMYND19P1, RP11-757C15.4, RP11-22C8.1, DNM1P38, BEST4, TIMM10B, RP11-779O18.2, ARFGAP2, AP000662.9, KCNJ18, RNF225, TP53TG5, MED26, RP11-98D18.7, RP11-397P13.6, DOC2GP, IER2, PTGDR2, RPS20P21, KLB, JMJD6, TTC21A, TMEM190, HEXIM2, RP11-474L11.5,
DUSP4, PRR3, PRAMENP, RP11-1017G21.3, MYRF, MRPS10P1, MCCD1, ING1, AC073063.10, RP11-792A8.3, TMOD4, H1-12P, RRP8, FOXL1, RPL29P2, FABP5P5, FOXC2, PCID2, RP11-667M19.4, KCNJ12, AC073072.1, ZNF394, CDKN2AIP, H2BC20P, MOCS3,
CTD-2301A4.1, THRSP, RPL23AP30, SENP3-EIF4A1, ANKLE1, TTLL9, PSD, KLF4P1, NUCLEOLINP1, PHOX2A, RP11-478H13.4, RP11-384A12.1, MCL1, LL0XNC01-138C3.2, RPL31P47, RPL31P60, ASTL, PPIHP1, VN1R2, AMOTL2, RP11-680G24.4, ACY1, KRT8P29, RP11-59D5__B.3, ATP5MFP1,
GGNBP1, PTCD1, HIGD1AP13, CABLES2, ZNF354B, ELOCP28, MXD3, RBM4, RP11-574K11.27, NENFP1, CTB-180A7.8, RPS15AP11, FASTKD4, RP1-261D10.1, ARMC7, AC010522.1, RP1-128O3.5, ARC, EGR1, SBDSP1, RPL27P12, ATP4A, TLCD1, STK16, CIMIP2A,
MRPL53P1, RP11-407P18.1, ITIH1, TULP1, C12orf57, RP11-180P8.4, CATSPERH, PARP8, SACK1E, VEGFA, EPB42, RSPH9, SLC25A24P2, BRD2, RPS6KL1, PATL2, RPL3L, RP11-392O18.2, AC109631.1, HCFC1R1, PRR13P2, AC011406.2, TRNT1, RP11-71H17.1, SLC25A44,
ST13P21, DUSP5, CDC42EP2, COX6CP1, TCIM, RP11-1109M24.12, RP11-697E2.6, SH2D2A, RP11-109P14.8, FBXL12, HMGB3P5, TPH2, RP11-466G12.3, DRC9, SLC2A3P4, AC242988.1, COX6CP7, RPL7AP6, AC008759.1, KRT18P31, TMEM120B, SNX32, RP11-109N23.5, H2BC8, CA14,
CLK3, RP11-779O18.4, FSHR, H2AC25, AK3P5, RTEL1-TNFRSF6B, H2AC14, ATP6V0E1P1, RP11-793H13.10, SYS1, GADD45B, H2AC11, NPM1P19, RP11-430C7.2, H4C7, RPL7P30, ARIH2OS, ZNF530, H4C8, P2RX5-TAX1BP3, AC083822.2, ABLIM2, NFKBIE, PPP1R1B, CFAP141,
CENPL, BRF2, RP11-613C6.4, PPP1R27, ANKLE2, CTC-479C5.11, MCF2L, KYNUP2, RP11-708L7.9, RP11-85D18.1, MUS81, RPS2P6, RP11-430L17.1, DYNAP, DNM1P34, RPS23P5, RP11-345I18.1, AL365181.1, GP1BA, MCMDC2, RP11-203M5.6, AC016753.1, COX19, GSTO2, LEAP2,
RPTOR, RP11-172F4.2, EIF1AD, AC005786.3, TEX22, TPRA1, KLF3P2, C16orf90, SPRYD4, CPN2, ARRDC3, AC107081.1, PPP1R26P1, ADGRF3, H2AC17, LY6G5B, H2BC21, HMBS, XXBAC-B476C20.11, ADARB2, CHP2, CRIPTOP7, MTRNR2L11, GNG7, H2BC12
